# Testicular_Sugimura04_30genes_NeuroectodermalTumor

Organism: Homo sapiens
Source: GeneSigDB
Tissue: Testicular
Study organism: Human
Platform: Custom cDNA Array
Source paper: PMID 15073113, Table41

Table 4 Differentially expressed genes in primitive neuroectodermal tumor *Fold change indicates primitive neuroectodermal tumors have relatively higher or lower expression of this fold change compared to other types of nonseminomatous germ cell tumor of testes studied.

Genes (27):
CLDN4, GJB1, PRSS8, GATA4, CD9, MAP1B, KDM5D, NLRP2, UCHL1, GSTA2, RBM47, SLAIN1, MAP6, KRT8, SCARA5, ATP1A3, KIF5C, NAP1L3, DNAJB1, SDC4, SPINT2, NES, RUFY3, ARNT2, PTPRS,
PLG, NPTX2
